pronephric field specification
Mus musculus, Gene Ontology annotations

The process in which regions of the embryo are delineated into the area in which the pronephric kidney will develop.

Identifier: GO:0039003
Synonyms: pronephric kidney field specification
Parent terms: is a kidney field specification; part of pronephros development
Aspect: biological process
Evidence codes: IEP expression pattern

Genes annotated directly (2):
- Pax2 (paired box 2): involved in, IEP PMID:12435636
- Pax8 (paired box 8): involved in, IEP PMID:12435636
